GO term: G protein-coupled glycine receptor activity
Species: Gallus gallus
Database: Gene Ontology annotations
Description: Combining with glycine and transmitting the signal across the membrane by changing the activity of intracellular G protein signaling.
Identifier: GO:0160079
Synonyms: metabotropic glycine receptor activity; mGlyR
Parent terms: is a G protein-coupled neurotransmitter receptor activity
Aspect: molecular function
Evidence codes: IEA electronic annotation

Genes annotated directly (1):
- GPR158 (G protein-coupled receptor 158): enables, IEA
